Organism: Mus musculus
Source: TFLink, small-scale evidence

Targets (18):
- Ascl1 (achaete-scute family bHLH transcription factor 1): inferred by curator [TRRUST]; PMID 22718343, 29087512
- Birc5 (baculoviral IAP repeat-containing 5): chromatin immunoprecipitation assay, inferred by curator [GTRD, TRRUST]; PMID 21555376, 29087512, 27924024
- Cdh2 (cadherin 2): chromatin immunoprecipitation assay, inferred by curator [GTRD, TRRUST]; PMID 21397841, 29087512, 27924024
- Cdkn1a (cyclin dependent kinase inhibitor 1A): chromatin immunoprecipitation assay, inferred by curator [GTRD, TRRUST]; PMID 11432830, 29087512, 27924024
- Cr2 (complement receptor 2): inferred by curator [TRRUST]; PMID 10644343, 19487031, 29087512
- Fos (Fos proto-oncogene, AP-1 transcription factor subunit): chromatin immunoprecipitation assay, inferred by curator [GTRD, TRRUST]; PMID 25329696, 29087512, 27924024
- Hes1 (hes family bHLH transcription factor 1): chromatin immunoprecipitation assay, inferred by curator [GTRD, TRRUST]; PMID 7566092, 29087512, 27924024, 21777673
- Hesx1 (homeobox gene expressed in ES cells): inferred by curator [TRRUST]; PMID 29087512, 9012498
- Hoxd1 (homeobox D1): inferred by curator [TRRUST]; PMID 11511348, 29087512
- Lfng (LFNG O-fucosylpeptide 3-beta-N-acetylglucosaminyltransferase): chromatin immunoprecipitation assay, inferred by curator [GTRD, TRRUST]; PMID 16342160, 29087512, 27924024, 12110168
- Nfatc1 (nuclear factor of activated T cells, cytoplasmic, calcineurin dependent 1): inferred by curator [TRRUST]; PMID 25329696, 29087512
- Nodal (nodal growth differentiation factor): chromatin immunoprecipitation assay, inferred by curator [GTRD, TRRUST]; PMID 12730124, 29087512, 27924024
- Olig2 (oligodendrocyte transcription factor 2): inferred by curator [TRRUST]; PMID 29087512, 19501584
- Plcg2 (phospholipase C, gamma 2): inferred by curator [TRRUST]; PMID 25329696, 29087512
- Prdm1 (PR domain containing 1, with ZNF domain): inferred by curator [TRRUST]; PMID 25329696, 29087512
- Rlim (ring finger protein, LIM domain interacting): chromatin immunoprecipitation assay, inferred by curator [GTRD, TRRUST]; PMID 27924024, 29087512, 11013082
- Sox9 (SRY (sex determining region Y)-box 9): chromatin immunoprecipitation assay, inferred by curator [GTRD, TRRUST]; PMID 17537790, 29087512, 27924024, 22991339
- Tyrobp (TYRO protein tyrosine kinase binding protein): inferred by curator [TRRUST]; PMID 25329696, 29087512

Transcription factor: Rbpj (recombination signal binding protein for immunoglobulin kappa J region)
